Organism: Homo sapiens
Source: Enrichr library GO Biological Process 2026
Set type: genes annotated to a Gene Ontology biological process
Resource: http://www.geneontology.org/

Genes (10):
- OSBPL7 (oxysterol binding protein like 7)
- SMO (smoothened, frizzled class receptor)
- LRP6 (LDL receptor related protein 6)
- PTCH1 (patched 1)
- NFE2L1 (NFE2 like bZIP transcription factor 1)
- MLC1 (modulator of VRAC current 1)
- GPR155 (G protein-coupled receptor 155)
- CYP7A1 (cytochrome P450 family 7 subfamily A member 1)
- CES1 (carboxylesterase 1)
- GPLD1 (glycosylphosphatidylinositol specific phospholipase D1)

Set: Cellular Response to Cholesterol (GO:0071397)
